Organism: Homo sapiens
Source: Enrichr library PFOCR Pathways 2023
Set type: genes read from a pathway figure of a published paper
Resource: https://pfocr.wikipathways.org/

Genes (16):
SMO, DAO, HEY1, TRAF6, MSX2, HIP1, NFATC1, SHH, EGF, GLI1, CCN2, SOST, PTH, APC, RUNX2, HOXC8

Gene set: PMC4472151 F5
Study: PMC4472151
